# Multiple myeloma

Organism: Homo sapiens
Source: Enrichr library Jensen DISEASES
Set type: genes associated with a disease
Resource: http://diseases.jensenlab.org/

Genes (9):
- CASC3 (CASC3 exon junction complex subunit)
- CRBN (cereblon)
- DIS3 (DIS3 exosome endoribonuclease and 3'-5' exoribonuclease)
- IGSF3 (immunoglobulin superfamily member 3)
- ITGB7 (integrin subunit beta 7)
- MAFB (MAF bZIP transcription factor B)
- MYOM2 (myomesin 2)
- NSD2 (nuclear receptor binding SET domain protein 2)
- SMIM1 (small integral membrane protein 1 (Vel blood group))
